# establishment of apical/basal cell polarity (GO:0035089)

Organism: Drosophila melanogaster
Source: FlyEnrichr library GO Biological Process 2018
Set type: genes annotated to a Gene Ontology biological process

Genes (12):
- aPKC (atypical protein kinase C)
- baz (bazooka)
- DCTN1-p150 (Dynactin 1, p150 subunit)
- Dhc64C (Dynein heavy chain 64C)
- ds (dachsous)
- dsh (dishevelled)
- fj (four-jointed)
- ft (fat)
- fz (frizzled)
- scrib (scribble)
- Tbcb (Tubulin-binding cofactor B)
- yrt (yurt)
